Gene list: PMC9170110-pgen.1010161.s047.xlsx-DBP DEP-nearestGene DBP
Species: Homo sapiens
Database: Enrichr library Rummagene transcription factors
Study: PMC9170110
Set type: gene sets mined from supplementary tables of open-access papers
Resource: https://rummagene.com/

Genes (586):
ABHD17C, ACVR1C, ACVRL1, ACYP2, ADAMTS13, ADAMTS3, ADAMTS7, ADAMTS8, ADCY3, ADGRL4, ADGRV1, ADORA1, AGPAT4, AHRR, AIG1, AKAP13, AKNA, AKR1B10, AKR1B15, ANK3, ANKDD1B, ANKH, ANO1, AOC1, APOLD1,
ARAP2, ARHGAP24, ARHGAP26, ARHGAP29, ARHGAP42, ARHGEF28, ARHGEF3, ARID4A, ARL15, ARPP21, ARRB2, ASB15, ASRGL1, ASXL3, ATP10A, ATP12A, ATP2B1, ATXN1, ATXN7, AUTS2, BAG3, BANP, BAZ1B, BCAP29, BCAR3,
BCKDHB, BCL11B, BCL2, BCL7A, BEND7, BICC1, BIRC6, BMAL1, BMP4, BMPR1B, BTBD3, BZW2, C1GALT1, CACNA1C, CACNA1D, CACNB2, CADM2, CALN1, CAMK2N1, CAMTA1, CASZ1, CCDC150, CCDC190, CCM2, CCND2,
CDC16, CDC25A, CDC42EP3, CDH13, CDH2, CDK17, CDKAL1, CDKL1, CDKN2C, CEP83, CFAP300, CFDP1, CHN2, CHST11, CLCA2, CLN8, CLPB, CMIP, CNBD1, CNOT12, CNOT4, CNTFR, CNTN5, COL12A1, COL16A1,
COL4A1, COL4A4, COLEC11, CPEB4, CPS1, CRADD, CREB5, CRISPLD2, CTBP2, CUBN, CYP11B1, CYP11B2, CYP27A1, CYP46A1, CYP4F3, DACH1, DCK, DCLK2, DCP2, DENND2A, DENND2B, DGKB, DGKH, DIP2A, DLC1,
DLG2, DNAH11, DNAH3, DNAJC13, DNAJC18, DNHD1, DNM3, DOCK10, DOCK4, DOCK8, DOT1L, DPEP1, DPF3, EBF2, EEFSEC, EEPD1, EIF2AK4, ELMO1, ELMOD3, EMSY, ENPEP, EPC1, EPPK1, ERBB3, ERC2,
ERG, ESR1, ESRRG, EVA1C, EXOC6B, EXT1, FAM120B, FAM13A, FAM168A, FAM91A1, FBLN5, FBN1, FBN2, FBRSL1, FCGRT, FERMT2, FES, FGD4, FGD5, FGF5, FGF9, FHIP1B, FHIP2A, FHL5, FIP1L1,
FLT3, FLT4, FNDC3B, FOSL2, FOXK1, FOXN3, FOXP2, FRK, FRMD4A, FRS2, FUT2, FUT2BP, GAB2, GAB4, GADD45A, GADD45B, GDF2, GFPT1, GHR, GLIS3, GLP2R, GLYAT, GMDS, GNA11, GNB1,
GNB4, GNG11, GPATCH2, GPR137B, GRM7, GTF3C1, GXYLT1, HBS1L, HDAC5, HDAC7, HDAC9, HEMK2, HERC3, HIF3A, HIPK2, HIVEP2, HIVEP3, HK1, HNRNPH1, HOPX, HRCT1, HRH1, HS3ST3A1, HSD17B12, HSF2BP,
ICA1L, ID1, IGF1, IGFBP7, INO80, INPP5A, INPP5B, IRAK1BP1, IRS2, IRX1, ITGA9, ITGB5, JAG1, JARID2, JAZF1, JCAD, JMJD1C, JPH2, KANK1, KANK3, KAT2B, KCNA3, KCNIP3, KCNJ5, KCNK5,
KCNN3, KDM4B, KIAA0040, KIF26A, KIF2A, KLF14, KLF2, KLHL29, LAMA1, LAMC1, LARGE1, LCORL, LDB2, LEF1, LFNG, LHFPL2, LIN9, LMNA, LMO1, LRCH1, LRRC10B, LRRC38, LSP1, LTBP4, LVRN,
MALRD1, MAP2K4, MAP3K20, MAPK4, MAPKAP1, MARK3, MARK4, MAST4, MBNL2, MBTPS1, MCF2L, MDM2, MDM4, MECOM, MECR, MEF2A, MEIS1, MERTK, MFAP2, MICAL3, MIX23, MLLT10, MLLT6, MMP14, MRPL55,
MTHFR, MTHFSD, MXD3, MXD4, MXI1, MXRA7, MYH11, MYH6, MYO9B, NACA, NACC2, NAE1, NCALD, NCOR2, NDUFAF6, NEDD4L, NEK10, NFATC2, NFATC4, NFIA, NFIB, NFIX, NHERF2, NHLRC2, NKD1,
NKX2-2, NME9, NMU, NOC3L, NOTCH3, NOX4, NPNT, NR2E3, NRCAM, NREP, NRG4, NRXN1, NTN1, NTN4, NUDC, NUP210L, NUP93, NXPE2, OCIAD1, ODAD2, ODF2, OLA1, OPRM1, OR51E1, OSGIN2,
OVOL1, PACRG, PAFAH1B1, PAPPA2, PAX6, PAX8, PCCB, PCDH17, PCDH18, PCDH9, PCP4, PCSK6, PDE1A, PDE3B, PDGFC, PDILT, PDZRN4, PES1, PGPEP1, PHACTR2, PIAS1, PIEZO2, PIGL, PIK3R3, PIP4K2A,
PITPNM2, PKN2, PKP4, PLAGL1, PLCB1, PLEKHG1, PLEKHH1, PLEKHM3, PLK2, PLPP3, PMP22, PODXL, POLD3, POLR1A, POLR3C, POU2F1, PPARD, PPARG, PPM1E, PPP2R2D, PPP4R3B, PRDM16, PREX1, PREX2, PRKAA1,
PRKAG2, PRKCE, PRKD3, PRKDC, PRKG1, PRRC2B, PSMB7, PTK2, PTPN1, PTPRD, PTPRE, PWWP2A, PXMP4, PYGB, QTGAL, QTMAN, RAD51B, RALGAPA1, RALGPS1, RAP1A, RAPGEF5, RARB, RBFOX1, RBM20, RBM24,
RBM47, RBMS3, RBPMS, RERE, RERG, RGL3, RGS17, RGS6, RHBDL3, RHCG, RNASEH2B, RNF168, RNF220, ROBO1, RPP25, RPS6KA5, RRBP1, RSRC1, RUNX1, RXFP2, RYK, SCN2A, SDC2, SDCCAG8, SECISBP2L,
SEMA3C, SENP2, SEPTIN9, SETBP1, SFMBT1, SGIP1, SGMS1, SH3TC2, SHROOM3, SIK2, SIPA1L2, SLC10A6, SLC17A3, SLC24A3, SLC25A37, SLC35F1, SLC4A10, SLC6A15, SLC6A2, SLC7A1, SLC7A2, SLC8A1, SMCR8, SMG6, SMIM20,
SMOC1, SMOX, SNRNP70, SNX31, SNX6, SORBS3, SORCS3, SOX5, SOX6, SPATA6, SPATS2L, SPECC1, SPRY2, SRRM1, ST18, STARD6, STIM2, STK25, STK38L, STRC, STRCP1, STRN3, SULT1C2, SUPT16H, SVEP1,
SYNPO2L, SYT1, SYVN1, TCIRG1, TDRD5, TENT5A, TERT, TET1, TFAP2D, TFCP2L1, TG, TGFB2, THADA, THSD4, TIPRL, TLK1, TLK2, TMEM108, TMEM160, TMEM17, TMEM26, TMEM64, TNFAIP8, TNRC6A, TNS1,
TP63, TPBG, TPM1, TPRA1, TRIM29, TRIM47, TRIO, TRIP12, TRPC4, TRPS1, TSHZ1, TSPAN14, TTN, TUBA1C, TUSC3, UBASH3B, UBE2E3, UBE4B, UBN1, ULK4, UMODL1, USF3, USP36, UTP25, UTP4,
VAT1L, VGLL2, VPS53, VPS54, VSIG2, WAC, WASF3, WDHD1, WDR7, WDR72, WNK2, XPR1, YEATS2, YES1, YLPM1, YOD1, YTHDC2, ZBTB17, ZBTB38, ZCCHC7, ZDHHC5, ZFAT, ZFP36L1, ZHX3, ZNF235,
ZNF318, ZNF385B, ZNF423, ZNF438, ZNF536, ZNF667, ZNF777, ZNF804A, ZNF827, ZNF831, ZZEF1
